Disease: short QT syndrome type 3
Species: Homo sapiens
Database: GenCC gene-disease validity submissions
Identifier: MONDO:0012314

Genes (1):
- KCNJ2 (potassium inwardly rectifying channel subfamily J member 2): strong (autosomal dominant, Labcorp Genetics (formerly Invitae)) PMID:8078584 PMID:15761194; moderate (autosomal dominant, G2P) PMID:2479485 PMID:11410627; strong (autosomal dominant, PanelApp Australia) PMID:24383070
